Organism: Homo sapiens
Source: Blood transcription modules (Li and others, 2014)

Genes (14):
TNS1, ACTA2, VCL, MYH11, SORBS1, CAV2, TPM1, ACTG2, LMOD1, MYLK, SYNPO2, TPM2, MYL9, CALD1

Module: cytoskeleton/actin (SRF transcription targets) (M145.1)
